# DNDI1416955

Organism: Homo sapiens
Source: DGIdb

Targets (9):
- IDH1 (isocitrate dehydrogenase (NADP(+)) 1): DTC
- BAZ2B (bromodomain adjacent to zinc finger domain 2B): DTC
- ATAD5 (ATPase family AAA domain containing 5): DTC
- SMAD3 (SMAD family member 3): DTC
- L3MBTL1 (L3MBTL histone methyl-lysine binding protein 1): DTC
- GLP1R (glucagon like peptide 1 receptor): DTC
- HTT (huntingtin): DTC
- KDM4A (lysine demethylase 4A): DTC
- KDM4E (lysine demethylase 4E): DTC
